SNW1 (Homo sapiens): relations recorded in curated interaction databases (part 1 of 2)

SNW1 interacts with AAGAB (IntAct) [PMID 28877994]; AAK1 (IntAct) [PMID 28877994]; AASDHPPT (IntAct) [PMID 28877994]; AATF (BioGRID) [PMID 31363146]; ABCF1 (IntAct) [PMID 20467437]; ABCF2 (IntAct/BioGRID) [PMID 12840015, 35831314]; ABCF3 (IntAct/BioGRID) [PMID 20467437]; ABLIM1 (IntAct) [PMID 28877994]; ABLIM3 (IntAct/BioGRID) [PMID 32296183]; ACAA1 (IntAct) [PMID 28877994]; ACAT1 (IntAct) [PMID 28877994]; ACE2 (BioGRID) [PMID 36057605]; ACIN1 (IntAct/BioGRID) [PMID 20467437]; ACLY (IntAct) [PMID 28877994]; ACTA1 (BioGRID) [PMID 35831314]; ACTB (IntAct/BioGRID) [PMID 20467437]; ACTC1 (IntAct/BioGRID) [PMID 28877994, 30890647]; ACTG1 (IntAct) [PMID 28877994]; ACTL6A (IntAct) [PMID 20467437]; ACTL8 (IntAct) [PMID 28877994]; ACTN1 (IntAct) [PMID 28877994]; ACTN2 (BIND/BioGRID/HPRD) [PMID 15604093]; ACTN4 (IntAct) [PMID 28877994]; ACTR1A (IntAct/BioGRID) [PMID 20467437, 28877994]; ACTR2 (IntAct/BioGRID) [PMID 20467437, 28877994].
SNW1 interacts with ACTR3 (IntAct) [PMID 28877994]; ADA (IntAct) [PMID 28877994]; ADARB1 (BioGRID) [PMID 32433965]; ADD1 (IntAct) [PMID 28877994]; ADD3 (IntAct) [PMID 28877994]; ADNP (IntAct) [PMID 20467437]; ADRB2 (IntAct) [PMID 32814053]; ADRM1 (IntAct) [PMID 28877994]; AFG2A (IntAct/BioGRID) [PMID 20467437]; AFG2B (IntAct/BioGRID) [PMID 20467437]; AGO2 (IntAct) [PMID 28877994]; AHCY (IntAct/BioGRID) [PMID 28877994, 35831314]; AHNAK (IntAct/BioGRID) [PMID 20467437, 28877994, 35831314]; AHSA1 (IntAct) [PMID 28877994]; AIMP1 (IntAct) [PMID 28877994]; AIMP2 (IntAct) [PMID 28877994]; ALDOA (IntAct) [PMID 28877994]; ALPG (IntAct) [PMID 28877994]; ALPI (IntAct) [PMID 28877994]; AMY1A (BioGRID) [PMID 33961781]; AMY1B (BioGRID) [PMID 33961781]; AMY1C (BioGRID) [PMID 33961781]; ANAPC1 (IntAct/BioGRID) [PMID 20467437]; ANAPC15 (BioGRID) [PMID 33961781]; ANLN (IntAct/BioGRID) [PMID 20467437].
SNW1 interacts with ANXA2 (IntAct) [PMID 28877994]; ANXA7 (IntAct) [PMID 20467437, 28877994]; AP1B1 (IntAct/BioGRID) [PMID 20467437, 28877994]; AP1G1 (IntAct/BioGRID) [PMID 28877994, 35831314]; AP1M1 (IntAct) [PMID 28877994]; AP1M2 (IntAct) [PMID 28877994]; AP2A1 (IntAct) [PMID 28877994]; AP2A2 (IntAct) [PMID 28877994]; AP2B1 (IntAct) [PMID 28877994]; AP2M1 (IntAct) [PMID 28877994]; AP3B1 (IntAct/BioGRID) [PMID 20467437]; APBB1IP (IntAct/BioGRID) [PMID 20467437]; API5 (IntAct/BioGRID) [PMID 20467437, 27684187]; APOBEC3C (BioGRID) [PMID 34133714]; APOBEC3F (IntAct) [PMID 28877994]; APOE (IntAct) [PMID 28877994]; AQR (IntAct/BioGRID) [PMID 20467437, 28502770, 33961781]; AR (BioGRID) [PMID 23566155, 35785414]; ARAP1 (IntAct/BioGRID) [PMID 20467437]; ARCN1 (IntAct/BioGRID) [PMID 20467437, 35831314]; ARF4 (IntAct) [PMID 20467437]; ARF5 (IntAct) [PMID 20467437]; ARFGAP1 (IntAct) [PMID 28877994]; ARFGEF2 (IntAct/BioGRID) [PMID 20467437]; ARHGEF1 (IntAct/BioGRID) [PMID 20467437].
SNW1 interacts with ARHGEF2 (IntAct/BioGRID) [PMID 20467437]; ARID1A (IntAct/BioGRID) [PMID 20467437]; ARMC7 (IntAct) [PMID 33509932]; ARPC1A (IntAct) [PMID 28877994]; ARPC1B (IntAct) [PMID 28877994]; ARPC2 (IntAct) [PMID 28877994]; ASCC2 (BioGRID/HPRD) [PMID 16169070]; ASH2L (IntAct) [PMID 28877994]; ATF1 (BioGRID) [PMID 20467437, 35271311]; ATM (IntAct/BioGRID) [PMID 20467437]; ATP1A1 (IntAct) [PMID 28877994]; ATP1B3 (IntAct) [PMID 28877994]; ATP5F1B (BioGRID) [PMID 35831314]; ATP6AP1 (IntAct) [PMID 28877994]; ATP6V0A1 (IntAct) [PMID 28877994]; ATP6V0D1 (IntAct) [PMID 28877994]; ATP6V1A (IntAct) [PMID 28877994]; ATP6V1C1 (IntAct) [PMID 28877994]; ATR (IntAct/BioGRID) [PMID 20467437]; ATRX (IntAct/BioGRID) [PMID 20467437]; ATXN2L (IntAct) [PMID 28877994]; AURKA (IntAct/BioGRID) [PMID 20467437, 28877994]; AURKB (IntAct/BioGRID) [PMID 20467437, 23443559]; BABAM1 (IntAct/BioGRID) [PMID 20467437]; BAG2 (BioGRID) [PMID 33961781].
SNW1 interacts with BAG3 (BioGRID) [PMID 35066290]; BAG4 (BioGRID) [PMID 34133714]; BAG5 (IntAct/BioGRID) [PMID 28877994, 32850835]; BASP1 (IntAct) [PMID 28877994]; BAZ1A (IntAct) [PMID 20467437]; BCAS2 (IntAct/BioGRID) [PMID 20467437, 28502770, 33961781, 34133714]; BCL7C (IntAct/BioGRID) [PMID 20467437]; BCLAF1 (IntAct) [PMID 18794151, 20467437]; BICD2 (IntAct/BioGRID) [PMID 32296183, 34133714]; BIN1 (IntAct) [PMID 28877994]; BIRC3 (BioGRID) [PMID 30948266]; BLM (IntAct/BioGRID) [PMID 20467437]; BMI1 (IntAct/BioGRID) [PMID 24457600, 34316702]; BMP2K (IntAct) [PMID 28877994]; BOD1L1 (IntAct) [PMID 28877994]; BRD4 (BioGRID) [PMID 31239290, 32416067, 35987950]; BRD7 (BioGRID) [PMID 30940648]; BRD8 (IntAct) [PMID 20467437]; BRIX1 (IntAct) [PMID 20467437]; BST2 (IntAct) [PMID 28877994]; BTAF1 (IntAct/BioGRID) [PMID 20467437]; BUB1 (IntAct/BioGRID) [PMID 20467437]; BUB1B (IntAct/BioGRID) [PMID 20467437]; BUB3 (IntAct/BioGRID) [PMID 20467437, 28877994]; BUD13 (IntAct) [PMID 33509932].
SNW1 interacts with BUD31 (IntAct/BioGRID) [PMID 26344197, 28502770]; BYSL (IntAct/BioGRID) [PMID 32296183]; BZW1 (IntAct/BioGRID) [PMID 20467437, 28877994]; BZW2 (IntAct) [PMID 20467437]; C10orf88 (IntAct) [PMID 28877994]; C1QBP (IntAct) [PMID 28877994]; C1orf198 (IntAct) [PMID 28877994]; C1orf216 (IntAct/BioGRID) [PMID 32296183]; C1orf35 (IntAct) [PMID 28877994]; CADM1 (IntAct) [PMID 28877994]; CALCOCO1 (IntAct) [PMID 28877994]; CALCOCO2 (IntAct) [PMID 28877994]; CALD1 (IntAct) [PMID 28877994]; CALM1 (BioGRID) [PMID 33961781]; CALM2 (BioGRID) [PMID 33961781]; CALM3 (BioGRID) [PMID 33961781]; CALML3 (BioGRID) [PMID 33961781]; CALR (IntAct) [PMID 28877994]; CAND1 (IntAct/BioGRID) [PMID 20467437]; CAP1 (BioGRID) [PMID 35831314]; CAPG (IntAct/BioGRID) [PMID 20467437]; CAPRIN1 (IntAct) [PMID 28877994]; CAPZA1 (IntAct/BioGRID) [PMID 20467437, 28877994]; CAPZA2 (IntAct) [PMID 28877994]; CASC3 (IntAct) [PMID 28502770].
SNW1 interacts with CASK (IntAct) [PMID 28877994]; CASP6 (IntAct) [PMID 32814053]; CBX3 (BioGRID) [PMID 34079125]; CCAR2 (IntAct) [PMID 28877994]; CCDC12 (BioGRID) [PMID 33961781]; CCDC125 (IntAct/BioGRID) [PMID 32296183]; CCNB1 (IntAct/BioGRID) [PMID 20467437]; CCNF (BioGRID) [PMID 33729478]; CCNT1 (IntAct/BioGRID) [PMID 19818711, 20467437, 35831314]; CCNY (IntAct) [PMID 28877994]; CCT2 (IntAct/BioGRID) [PMID 20467437]; CCT3 (IntAct/BioGRID) [PMID 20467437, 28877994]; CCT4 (IntAct/BioGRID) [PMID 20467437]; CCT5 (IntAct/BioGRID) [PMID 20467437, 28877994]; CCT6A (IntAct/BioGRID) [PMID 20467437, 28877994]; CCT7 (IntAct/BioGRID) [PMID 20467437]; CCT8 (IntAct/BioGRID) [PMID 20467437, 28877994]; CD2AP (IntAct) [PMID 28877994]; CD2BP2 (BioGRID) [PMID 28561026, 35271311]; CD55 (IntAct) [PMID 28877994]; CDC16 (IntAct) [PMID 20467437]; CDC23 (IntAct/BioGRID) [PMID 20467437]; CDC27 (IntAct/BioGRID) [PMID 20467437]; CDC40 (IntAct/BioGRID) [PMID 26344197, 28502770, 33961781]; CDC5L (IntAct/BioGRID) [PMID 12840015, 20467437, 26344197, 28502770, 29395067, 33509932 and 2 more].
SNW1 interacts with CDC73 (IntAct/BioGRID) [PMID 20467437]; CDCA3 (IntAct) [PMID 28877994]; CDH1 (IntAct) [PMID 28877994]; CDK1 (IntAct/BioGRID) [PMID 20467437]; CDK12 (IntAct/BioGRID) [PMID 20467437]; CDK3 (IntAct/BioGRID) [PMID 20467437]; CDK9 (IntAct/BioGRID) [PMID 19818711, 20467437, 26209609, 35831314]; CDKN2AIP (IntAct/BioGRID) [PMID 20467437]; CEBPA (IntAct) [PMID 28877994]; CEP55 (IntAct/BioGRID) [PMID 25416956, 34133714]; CEP70 (IntAct/BioGRID) [PMID 32296183]; CFL1 (IntAct) [PMID 28877994]; CGN (IntAct) [PMID 28877994]; CHD1L (IntAct/BioGRID) [PMID 20467437]; CHD3 (IntAct/BioGRID) [PMID 20467437]; CHD4 (IntAct/BioGRID) [PMID 20467437, 28977666, 32744500]; CHD7 (IntAct/BioGRID) [PMID 20467437]; CHD8 (IntAct/BioGRID) [PMID 20467437]; CHEK1 (IntAct/BioGRID) [PMID 20467437]; CHERP (IntAct/BioGRID) [PMID 20467437]; CHMP4B (IntAct) [PMID 28877994]; CHORDC1 (IntAct) [PMID 28877994]; CHRNA7 (IntAct) [PMID 32814053]; CIAO1 (IntAct) [PMID 28877994]; CIAPIN1 (IntAct) [PMID 28877994].
SNW1 interacts with CIC (BioGRID) [PMID 29844126]; CIR1 (BioGRID/HPRD) [PMID 10644367]; CIT (BioGRID) [PMID 31586073]; CKAP4 (IntAct) [PMID 28877994]; CKAP5 (IntAct/BioGRID) [PMID 20360068, 20467437]; CKB (IntAct) [PMID 28877994]; CLDND1 (IntAct) [PMID 28877994]; CLINT1 (IntAct) [PMID 28877994]; CLNS1A (IntAct) [PMID 28877994]; CLP1 (IntAct/BioGRID) [PMID 20467437]; CLSTN1 (IntAct) [PMID 32814053]; CLTA (IntAct) [PMID 28877994]; CLTB (IntAct) [PMID 28877994]; CLTC (IntAct) [PMID 28877994]; CLU (IntAct) [PMID 28877994]; CMAS (IntAct) [PMID 28877994]; CNN2 (IntAct) [PMID 28877994]; CNN3 (IntAct) [PMID 28877994]; CNOT1 (IntAct/BioGRID) [PMID 20467437]; CNP (IntAct) [PMID 28877994]; CNTN4 (IntAct) [PMID 28877994]; COBL (IntAct) [PMID 28877994]; COBLL1 (IntAct) [PMID 28877994]; COPA (IntAct/BioGRID) [PMID 20467437]; COPB1 (IntAct/BioGRID) [PMID 20467437].
SNW1 interacts with COPB2 (IntAct) [PMID 20467437]; COPG1 (IntAct/BioGRID) [PMID 20467437, 28877994]; COPG2 (IntAct/BioGRID) [PMID 20467437]; COPS3 (IntAct/BioGRID) [PMID 20467437, 28877994]; COPS4 (IntAct) [PMID 28877994]; COPS5 (IntAct) [PMID 20467437]; COPS6 (IntAct/BioGRID) [PMID 20467437]; CORO1B (IntAct) [PMID 28877994]; CORO1C (IntAct) [PMID 28877994]; CPNE1 (IntAct) [PMID 28877994]; CPNE3 (IntAct/BioGRID) [PMID 20467437]; CPSF1 (IntAct/BioGRID) [PMID 20467437]; CPSF2 (IntAct/BioGRID) [PMID 20467437]; CPSF3 (IntAct/BioGRID) [PMID 20467437, 28877994]; CPSF4 (IntAct/BioGRID) [PMID 20467437]; CPSF6 (BioGRID) [PMID 20467437, 35271311]; CPSF7 (IntAct/BioGRID) [PMID 20467437, 34133714]; CRACD (IntAct) [PMID 28877994]; CRIPT (IntAct) [PMID 33509932]; CRKL (IntAct) [PMID 28877994]; CRNKL1 (IntAct/BioGRID) [PMID 26344197, 28502770, 33509932, 33961781, 35831314]; CRNN (BioGRID) [PMID 33961781]; CSDE1 (BioGRID) [PMID 34133714]; CSE1L (IntAct/BioGRID) [PMID 20467437]; CSK (IntAct/BioGRID) [PMID 20467437].
SNW1 interacts with CSNK1A1 (IntAct) [PMID 28877994]; CSNK1D (IntAct) [PMID 28877994]; CSNK1G3 (IntAct) [PMID 28877994]; CSNK2A1 (IntAct) [PMID 28877994]; CSTF3 (IntAct/BioGRID) [PMID 20467437]; CTBP1 (BioGRID) [PMID 34133714]; CTNNA1 (IntAct) [PMID 20467437, 28877994]; CTNNB1 (IntAct) [PMID 28877994]; CTNNBL1 (IntAct/BioGRID) [PMID 22365833, 35831314]; CTNND1 (IntAct) [PMID 28877994]; CTTN (IntAct/BioGRID) [PMID 20467437, 28877994, 34133714, 35831314]; CUL1 (IntAct/BioGRID) [PMID 20467437]; CUL2 (IntAct/BioGRID) [PMID 21145461]; CUL3 (IntAct/BioGRID) [PMID 21145461]; CUL4B (BioGRID) [PMID 28225217]; CUL7 (BioGRID) [PMID 24711643]; CWC15 (IntAct/BioGRID) [PMID 28502770, 33509932, 33961781, 35831314]; CWC22 (IntAct) [PMID 28502770, 33509932]; CWC27 (IntAct/BioGRID) [PMID 22939629, 33509932]; CWF19L1 (BioGRID) [PMID 33961781]; CWF19L2 (IntAct/BioGRID) [PMID 32296183, 33961781]; CXADR (IntAct) [PMID 28877994]; CXXC1 (IntAct) [PMID 28877994]; CYCS (IntAct) [PMID 32814053]; DAB2 (IntAct) [PMID 28877994].
SNW1 interacts with DAXX (BioGRID/HPRD) [PMID 15878163]; DBN1 (IntAct) [PMID 28877994]; DCAF7 (IntAct) [PMID 28877994]; DCP1A (IntAct) [PMID 28877994]; DCP1B (IntAct) [PMID 28877994]; DCTN1 (IntAct/BioGRID) [PMID 20467437]; DCTN2 (IntAct/BioGRID) [PMID 20467437]; DCUN1D3 (IntAct) [PMID 28877994]; DDB1 (IntAct/BioGRID) [PMID 12840015, 35831314]; DDRGK1 (BioGRID) [PMID 32807901]; DDX1 (IntAct/BioGRID) [PMID 20467437, 28877994]; DDX17 (IntAct) [PMID 20467437, 28877994]; DDX19A (IntAct/BioGRID) [PMID 20467437]; DDX19B (IntAct/BioGRID) [PMID 20467437]; DDX20 (IntAct) [PMID 28877994]; DDX21 (IntAct) [PMID 20467437, 28877994]; DDX23 (IntAct/BioGRID) [PMID 12840015, 20467437, 34079125, 35831314]; DDX39A (IntAct/BioGRID) [PMID 20467437]; DDX39B (IntAct/BioGRID) [PMID 20467437, 35831314]; DDX3X (IntAct) [PMID 20467437, 28877994]; DDX41 (IntAct/BioGRID) [PMID 20467437, 25920683, 28877994]; DDX42 (IntAct/BioGRID) [PMID 20467437, 28877994]; DDX46 (IntAct/BioGRID) [PMID 20467437]; DDX5 (IntAct/BioGRID) [PMID 20467437, 22939629, 26344197, 28877994]; DDX6 (IntAct) [PMID 28877994].
SNW1 interacts with DEFA1 (BioGRID) [PMID 33961781]; DEFA1B (BioGRID) [PMID 33961781]; DENND1A (IntAct) [PMID 28877994]; DEPDC7 (IntAct/BioGRID) [PMID 20467437]; DHCR7 (IntAct) [PMID 28877994]; DHPS (IntAct) [PMID 28877994]; DHX15 (IntAct/BioGRID) [PMID 20467437, 22939629, 28877994]; DHX16 (IntAct) [PMID 33509932]; DHX35 (BioGRID) [PMID 33961781]; DHX38 (BioGRID) [PMID 22939629]; DHX40 (BioGRID) [PMID 34079125]; DHX8 (IntAct/BioGRID) [PMID 20467437, 26186194, 28502770, 28514442, 33961781, 34079125]; DHX9 (IntAct/BioGRID) [PMID 20467437]; DIAPH1 (IntAct/BioGRID) [PMID 20467437, 35831314]; DIAPH3 (IntAct/BioGRID) [PMID 20467437]; DICER1 (IntAct) [PMID 28877994]; DIDO1 (IntAct) [PMID 20467437]; DLG1 (IntAct) [PMID 28877994]; DLST (IntAct) [PMID 28877994]; DMAP1 (IntAct) [PMID 20467437]; DMRTB1 (BioGRID) [PMID 34133714]; DMWD (IntAct) [PMID 32814053]; DNAJA1 (IntAct/BioGRID) [PMID 20467437, 28877994]; DNAJA2 (IntAct) [PMID 28877994]; DNAJA3 (IntAct) [PMID 28877994].
SNW1 interacts with DNAJB1 (IntAct) [PMID 28877994]; DNAJB11 (IntAct) [PMID 28877994]; DNAJB12 (IntAct) [PMID 28877994]; DNAJB2 (IntAct) [PMID 28877994]; DNAJC13 (IntAct/BioGRID) [PMID 20467437]; DNAJC17 (BioGRID) [PMID 33961781]; DNAJC7 (BioGRID) [PMID 35831314]; DNM1L (IntAct/BioGRID) [PMID 20467437]; DNM2 (IntAct/BioGRID) [PMID 20467437]; DNMBP (IntAct) [PMID 28877994]; DOCK1 (IntAct/BioGRID) [PMID 20467437]; DOCK2 (IntAct/BioGRID) [PMID 20467437]; DOT1L (BioGRID) [PMID 35850772]; DPF2 (IntAct) [PMID 20467437]; DPP4 (IntAct) [PMID 28877994]; DRG1 (IntAct/BioGRID) [PMID 20467437, 28877994]; DSG2 (IntAct) [PMID 28877994]; DSP (IntAct/BioGRID) [PMID 20467437, 28877994]; DVL2 (BioGRID) [PMID 36398662]; DVL3 (IntAct/BioGRID) [PMID 28514442, 33961781]; DYNC1H1 (IntAct) [PMID 20467437]; DYNC1LI2 (IntAct/BioGRID) [PMID 20467437]; EAPP (BioGRID) [PMID 28561026]; EBNA1BP2 (IntAct/BioGRID) [PMID 20467437]; EDC3 (IntAct) [PMID 28877994].
SNW1 interacts with EDC4 (IntAct) [PMID 28877994]; EEF1A1 (IntAct/BioGRID/HPRD) [PMID 12840015, 20467437, 28877994, 35831314]; EEF1D (IntAct) [PMID 28877994]; EEF1G (IntAct/BioGRID/HPRD) [PMID 12840015, 28877994, 35831314]; EEF2 (IntAct) [PMID 28877994]; EEFSEC (IntAct) [PMID 20467437]; EFTUD2 (IntAct/BioGRID) [PMID 12840015, 20467437, 26344197, 28502770, 33509932, 33961781 and 1 more]; EGLN3 (BioGRID) [PMID 26972000]; EHD1 (IntAct/BioGRID) [PMID 20467437, 28877994]; EHD4 (IntAct/BioGRID) [PMID 20467437]; EIF2S1 (IntAct) [PMID 20467437, 28877994]; EIF2S2 (IntAct) [PMID 20467437]; EIF2S3 (IntAct) [PMID 20467437]; EIF3A (IntAct) [PMID 28877994]; EIF3B (IntAct) [PMID 28877994]; EIF3D (IntAct) [PMID 28877994]; EIF3E (IntAct) [PMID 20467437]; EIF3G (IntAct) [PMID 20467437, 28877994]; EIF3H (IntAct) [PMID 20467437, 28877994]; EIF3I (IntAct) [PMID 20467437, 28877994]; EIF3J (IntAct) [PMID 28877994]; EIF3L (IntAct) [PMID 20467437]; EIF3M (IntAct) [PMID 28877994]; EIF4A1 (IntAct) [PMID 20467437, 28877994]; EIF4A3 (IntAct/BioGRID) [PMID 20467437, 23084401, 28502770, 28877994].
SNW1 interacts with EIF4B (IntAct) [PMID 28877994]; EIF4E (BioGRID) [PMID 35831314]; EIF4ENIF1 (IntAct) [PMID 28877994]; EIF4G2 (IntAct) [PMID 20467437]; EIF5B (IntAct) [PMID 20467437]; ELAVL1 (IntAct/BioGRID) [PMID 20467437, 28877994]; ELAVL2 (IntAct/BioGRID) [PMID 28514442, 33961781]; EMD (IntAct) [PMID 28877994]; EML4 (IntAct) [PMID 28877994]; EMP2 (IntAct) [PMID 28877994]; ENAH (IntAct/BioGRID) [PMID 20467437]; EP300 (IntAct/BioGRID/HPRD) [PMID 14985122, 33742100]; EPB41L1 (IntAct) [PMID 28877994]; EPB41L2 (IntAct) [PMID 28877994]; EPB41L5 (IntAct) [PMID 28877994]; EPCAM (IntAct) [PMID 28877994]; EPN1 (IntAct) [PMID 28877994]; EPN3 (IntAct) [PMID 28877994]; EPPK1 (IntAct/BioGRID) [PMID 20467437]; EPRS1 (IntAct) [PMID 28877994]; EPS15 (IntAct) [PMID 28877994]; EPS15L1 (IntAct) [PMID 28877994]; EPS8L2 (IntAct/BioGRID) [PMID 20467437, 28877994]; EPSTI1 (IntAct) [PMID 28877994]; ERAL1 (IntAct) [PMID 28877994].
SNW1 interacts with ERCC3 (IntAct/BioGRID) [PMID 32296183]; ERLIN1 (IntAct) [PMID 28877994]; ERLIN2 (IntAct) [PMID 28877994]; ERP44 (IntAct) [PMID 28877994]; ESR1 (IntAct/BioGRID) [PMID 19934264, 33731348]; ESR2 (BioGRID) [PMID 29509190]; ESS2 (BioGRID) [PMID 33961781]; ETF1 (IntAct) [PMID 20467437]; ETV6 (IntAct) [PMID 20467437]; EXOC1 (IntAct/BioGRID) [PMID 20467437]; EXOC2 (IntAct/BioGRID) [PMID 20467437]; EXOC3 (IntAct/BioGRID) [PMID 20467437, 21639856]; EXOC4 (IntAct/BioGRID) [PMID 20467437]; EXOC5 (IntAct/BioGRID) [PMID 20467437]; EXOC7 (IntAct/BioGRID) [PMID 20467437]; EXOSC10 (IntAct/BioGRID) [PMID 20467437]; EXOSC5 (IntAct/BioGRID) [PMID 32296183]; EXOSC6 (IntAct) [PMID 20467437]; EXOSC7 (IntAct/BioGRID) [PMID 28877994, 34133714]; EXOSC8 (IntAct/BioGRID) [PMID 28877994, 34133714]; EZH1 (BioGRID) [PMID 33961781]; EZH2 (BioGRID) [PMID 27634302]; EZR (IntAct) [PMID 28877994]; FAM221A (IntAct) [PMID 28877994]; FAM90A1 (IntAct/BioGRID) [PMID 32296183].
SNW1 interacts with FANCD2 (BioGRID) [PMID 31180492]; FANCI (IntAct/BioGRID) [PMID 20467437]; FARP1 (IntAct) [PMID 28877994]; FASN (IntAct/BioGRID) [PMID 20467437, 28877994]; FBXO22 (IntAct) [PMID 28877994]; FCHO2 (IntAct) [PMID 28877994]; FDFT1 (IntAct) [PMID 28877994]; FEN1 (IntAct/BioGRID) [PMID 20467437]; FERMT1 (IntAct/BioGRID) [PMID 20467437]; FGFR3 (IntAct) [PMID 32814053]; FH (IntAct) [PMID 28877994]; FHL3 (BioGRID) [PMID 26186194]; FHOD1 (IntAct/BioGRID) [PMID 20467437]; FIP1L1 (IntAct/BioGRID) [PMID 20467437]; FLII (IntAct) [PMID 28877994]; FLNA (IntAct/BioGRID) [PMID 28877994, 32814053, 35831314]; FLOT1 (IntAct) [PMID 28877994]; FLOT2 (IntAct) [PMID 28877994]; FMNL2 (IntAct) [PMID 28877994]; FMR1 (IntAct) [PMID 28877994, 32525608]; FN3K (IntAct) [PMID 28877994]; FOLR1 (IntAct) [PMID 28877994]; FOXA1 (BioGRID) [PMID 30572598]; FOXN3 (IntAct) [PMID 16102918]; FTSJ3 (BioGRID) [PMID 34133714].
SNW1 interacts with FUBP1 (IntAct/BioGRID) [PMID 20467437]; FUS (IntAct/BioGRID) [PMID 20467437, 28877994, 35271311]; FXR1 (IntAct) [PMID 28877994]; FYTTD1 (IntAct/BioGRID) [PMID 20467437]; G3BP1 (IntAct) [PMID 28877994]; G3BP2 (IntAct/BioGRID) [PMID 20467437, 28877994]; GABPB1 (IntAct/BioGRID) [PMID 32296183]; GAK (IntAct) [PMID 28877994]; GANAB (IntAct) [PMID 28877994]; GAPDH (IntAct) [PMID 28877994]; GAS2L2 (IntAct/BioGRID) [PMID 32296183]; GATAD2A (IntAct) [PMID 20467437]; GATAD2B (IntAct) [PMID 20467437]; GCN1 (IntAct/BioGRID) [PMID 20467437, 26344197]; GDI2 (IntAct) [PMID 28877994]; GEMIN2 (IntAct) [PMID 28877994]; GEMIN4 (IntAct/BioGRID) [PMID 20467437, 28877994]; GEMIN5 (IntAct) [PMID 28877994]; GEMIN8 (IntAct) [PMID 28877994]; GFAP (IntAct) [PMID 32814053]; GGH (IntAct) [PMID 28877994]; GIPC1 (IntAct) [PMID 28877994]; GJA1 (IntAct) [PMID 28877994]; GLDC (IntAct) [PMID 28877994]; GLG1 (IntAct) [PMID 28877994].
SNW1 interacts with GLRX3 (IntAct) [PMID 28877994]; GNA11 (IntAct) [PMID 28877994]; GNA13 (IntAct) [PMID 28877994]; GNA14 (IntAct/BioGRID) [PMID 20467437]; GNAI2 (IntAct) [PMID 28877994]; GNAI3 (IntAct) [PMID 28877994]; GNAQ (IntAct) [PMID 28877994]; GNAS (IntAct) [PMID 28877994]; GNB1 (IntAct) [PMID 28877994]; GNB2 (IntAct) [PMID 28877994]; GNPDA1 (IntAct) [PMID 28877994]; GOLGA2 (IntAct/BioGRID) [PMID 25416956, 32296183]; GPATCH1 (BioGRID) [PMID 33961781]; GPC1 (IntAct) [PMID 28877994]; GPC3 (IntAct) [PMID 28877994]; GPKOW (IntAct) [PMID 33509932]; GPRC5A (IntAct) [PMID 28877994]; GPRC5C (IntAct) [PMID 28877994]; GRIN2C (IntAct) [PMID 32814053]; GRIPAP1 (IntAct/BioGRID) [PMID 32296183]; GSDME (IntAct/BioGRID) [PMID 20467437]; GSK3A (BioGRID) [PMID 27684187]; GSN (IntAct) [PMID 28877994]; GSPT1 (IntAct/BioGRID) [PMID 20467437]; GSTM3 (BioGRID) [PMID 35831314].
SNW1 interacts with GTF2I (IntAct) [PMID 20467437, 28877994]; GTF3C1 (IntAct) [PMID 20467437]; GTF3C2 (IntAct) [PMID 20467437]; GTF3C3 (IntAct) [PMID 20467437]; GTF3C4 (IntAct) [PMID 20467437]; GTPBP4 (IntAct/BioGRID) [PMID 20467437]; GULP1 (IntAct/BioGRID) [PMID 20467437, 28877994]; H1-2 (IntAct) [PMID 28877994]; H1-5 (IntAct) [PMID 28877994]; H2BC10 (BioGRID) [PMID 34079125]; H2BC4 (BioGRID) [PMID 34079125]; H2BC6 (BioGRID) [PMID 34079125]; H2BC7 (BioGRID) [PMID 34079125]; H2BC8 (BioGRID) [PMID 34079125]; H3C1 (IntAct/BioGRID) [PMID 29568061]; H3C10 (IntAct/BioGRID) [PMID 29568061]; H3C11 (IntAct/BioGRID) [PMID 29568061]; H3C12 (IntAct/BioGRID) [PMID 29568061]; H3C2 (IntAct/BioGRID) [PMID 29568061]; H3C3 (IntAct/BioGRID) [PMID 29568061]; H3C4 (IntAct/BioGRID) [PMID 29568061]; H3C6 (IntAct/BioGRID) [PMID 29568061]; H3C7 (IntAct/BioGRID) [PMID 29568061]; H3C8 (IntAct/BioGRID) [PMID 29568061]; H4C1 (BioGRID) [PMID 30804502].
SNW1 interacts with H4C11 (BioGRID) [PMID 30804502]; H4C12 (BioGRID) [PMID 30804502]; H4C13 (BioGRID) [PMID 30804502]; H4C14 (BioGRID) [PMID 30804502]; H4C15 (BioGRID) [PMID 30804502]; H4C16 (BioGRID) [PMID 30804502]; H4C2 (BioGRID) [PMID 30804502]; H4C3 (BioGRID) [PMID 30804502]; H4C4 (BioGRID) [PMID 30804502]; H4C5 (BioGRID) [PMID 30804502]; H4C6 (BioGRID) [PMID 30804502]; H4C8 (BioGRID) [PMID 30804502]; H4C9 (BioGRID) [PMID 30804502]; HADHA (IntAct) [PMID 28877994]; HADHB (IntAct) [PMID 28877994]; HARS1 (BioGRID) [PMID 26344197]; HBS1L (IntAct) [PMID 20467437]; HCFC1 (IntAct) [PMID 28877994]; HDAC1 (IntAct) [PMID 20467437]; HDAC11 (IntAct/BioGRID) [PMID 23752268]; HDAC2 (IntAct/BioGRID/HPRD) [PMID 10644367, 20467437, 30737378]; HDLBP (IntAct/BioGRID) [PMID 20467437, 28877994]; HECW2 (BioGRID) [PMID 24163370]; HELLS (IntAct/BioGRID) [PMID 20467437]; HELZ (IntAct) [PMID 28877994].
SNW1 interacts with HIP1 (IntAct) [PMID 28877994, 32814053]; HIP1R (IntAct/BioGRID) [PMID 20467437]; HIRA (IntAct) [PMID 20467437]; HLA-A (IntAct) [PMID 28877994, 32814053]; HLTF (IntAct/BioGRID) [PMID 20467437]; HMBOX1 (IntAct/BioGRID) [PMID 32296183]; HMGB1 (IntAct/BioGRID) [PMID 29721183]; HMOX2 (IntAct) [PMID 32814053]; HNF4A (BIND) [PMID 14988562]; HNRNPA0 (IntAct/BioGRID) [PMID 20467437, 28877994]; HNRNPA1 (IntAct/BioGRID) [PMID 20467437, 28877994, 35831314]; HNRNPA2B1 (IntAct/BioGRID) [PMID 20467437, 28877994, 35831314]; HNRNPA3 (IntAct/BioGRID) [PMID 20467437, 28877994]; HNRNPAB (IntAct/BioGRID) [PMID 20467437, 28877994]; HNRNPC (IntAct/BioGRID) [PMID 20467437, 28877994, 33961781, 35831314]; HNRNPCL1 (BioGRID) [PMID 33961781]; HNRNPD (IntAct/BioGRID) [PMID 20467437, 28877994]; HNRNPDL (IntAct) [PMID 28877994]; HNRNPF (IntAct/BioGRID) [PMID 20467437, 28877994]; HNRNPH1 (IntAct/BioGRID) [PMID 20467437, 35831314]; HNRNPH3 (IntAct) [PMID 28877994]; HNRNPK (IntAct/BioGRID) [PMID 20467437, 28877994, 35831314]; HNRNPL (IntAct) [PMID 28877994]; HNRNPLL (BioGRID) [PMID 20467437]; HNRNPM (IntAct/BioGRID) [PMID 20467437, 28877994, 35831314].
SNW1 interacts with HNRNPR (IntAct/BioGRID) [PMID 20467437, 26344197]; HNRNPU (IntAct/BioGRID/HPRD) [PMID 12840015, 20467437, 35831314]; HNRNPUL1 (BioGRID) [PMID 35831314]; HOOK1 (BioGRID) [PMID 34133714]; HOOK2 (IntAct/BioGRID) [PMID 32296183]; HRAS (IntAct) [PMID 32814053]; HSD17B4 (IntAct) [PMID 28877994]; HSDL2 (IntAct) [PMID 28877994]; HSF2BP (IntAct/BioGRID) [PMID 32296183]; HSP90AA1 (IntAct/BioGRID) [PMID 20467437, 28877994]; HSP90AB1 (IntAct/BioGRID) [PMID 20467437, 28877994]; HSP90B1 (IntAct/BioGRID) [PMID 20467437, 28877994]; HSPA12A (IntAct/BioGRID) [PMID 20467437]; HSPA1A (IntAct/BioGRID) [PMID 28877994, 32687490]; HSPA1B (IntAct/BioGRID) [PMID 28877994, 32687490]; HSPA1L (BioGRID) [PMID 33957083]; HSPA2 (BioGRID) [PMID 33961781]; HSPA5 (IntAct/BioGRID/HPRD) [PMID 12840015, 20467437, 28877994, 32814053, 35831314]; HSPA6 (BioGRID) [PMID 35831314]; HSPA7 (BioGRID) [PMID 32687490]; HSPA8 (IntAct/BioGRID) [PMID 20467437, 27684187, 28877994, 32687490]; HSPA9 (IntAct) [PMID 28877994]; HSPB1 (IntAct/BioGRID) [PMID 20467437, 25277244]; HSPBP1 (IntAct/BioGRID) [PMID 28877994, 33961781]; HSPD1 (IntAct/BioGRID) [PMID 20467437, 28877994].
SNW1 interacts with HSPH1 (IntAct) [PMID 28877994]; HTATSF1 (IntAct) [PMID 20467437]; HTRA2 (IntAct/BioGRID) [PMID 31617661]; HTT (IntAct) [PMID 32814053]; HYCC1 (IntAct) [PMID 28877994]; IARS1 (IntAct) [PMID 28877994]; IDH1 (IntAct) [PMID 28877994]; IFI27L1 (BioGRID) [PMID 33961781]; IGF2BP1 (IntAct) [PMID 28877994]; IGF2BP2 (IntAct) [PMID 28877994]; IGF2BP3 (IntAct) [PMID 28877994]; IK (IntAct/BioGRID) [PMID 20467437]; IKBKG (IntAct/BioGRID) [PMID 20211142, 32296183, 32805409]; IKZF1 (IntAct/BioGRID) [PMID 25416956]; ILF2 (IntAct) [PMID 20467437, 28877994]; ILF3 (IntAct) [PMID 20467437]; ILK (IntAct/BioGRID) [PMID 20467437]; INPP5A (IntAct) [PMID 28877994]; INTS1 (IntAct/BioGRID) [PMID 20467437]; INTS12 (IntAct) [PMID 20467437]; INTS13 (IntAct/BioGRID) [PMID 20467437]; INTS3 (IntAct/BioGRID) [PMID 20467437]; IPO5 (IntAct) [PMID 20467437]; IPO9 (IntAct/BioGRID) [PMID 20467437]; IQGAP1 (IntAct/BioGRID) [PMID 20467437, 27684187, 28877994].
SNW1 interacts with ISY1 (BioGRID) [PMID 33961781]; ITM2B (IntAct) [PMID 28877994]; JCHAIN (BioGRID) [PMID 33961781]; JDP2 (HPRD) [PMID 12101239]; JPH3 (IntAct) [PMID 32814053]; JUN (IntAct) [PMID 25609649]; JUP (IntAct) [PMID 28877994]; KANK2 (IntAct/BioGRID) [PMID 32296183]; KAT5 (IntAct) [PMID 32814053]; KBTBD4 (BioGRID) [PMID 33417871]; KCTD10 (BioGRID) [PMID 31280863]; KCTD3 (IntAct) [PMID 28877994]; KDM1A (IntAct) [PMID 20467437]; KHDRBS1 (IntAct/BioGRID) [PMID 20467437, 28877994]; KHSRP (IntAct) [PMID 28877994]; KIAA1143 (IntAct/BioGRID) [PMID 28514442, 33961781]; KIF11 (IntAct/BioGRID) [PMID 20467437]; KIF14 (BioGRID) [PMID 31586073]; KIF1B (IntAct) [PMID 32814053]; KIF21A (IntAct/BioGRID) [PMID 20467437]; KIF27 (IntAct/BioGRID) [PMID 20467437]; KIF2C (IntAct/BioGRID) [PMID 20467437]; KIF4A (IntAct/BioGRID) [PMID 20467437]; KIF5B (IntAct) [PMID 28877994]; KIFBP (IntAct/BioGRID) [PMID 20467437].
SNW1 interacts with KIN (IntAct) [PMID 28877994]; KLF16 (IntAct/BioGRID) [PMID 35140242]; KMT2A (BioGRID) [PMID 19818711]; KMT2D (IntAct) [PMID 20467437]; KPNA1 (IntAct/BioGRID) [PMID 20467437, 28877994]; KPNA2 (IntAct/BioGRID) [PMID 20467437]; KPNA3 (IntAct) [PMID 28877994]; KPNB1 (IntAct/BioGRID) [PMID 20467437, 28877994]; KRT31 (BioGRID) [PMID 34133714]; KRT40 (IntAct/BioGRID) [PMID 25416956]; KTI12 (IntAct/BioGRID) [PMID 20467437]; LACTB (IntAct) [PMID 28877994]; LAD1 (IntAct) [PMID 28877994]; LARP1 (IntAct) [PMID 28877994]; LARP7 (IntAct) [PMID 18281698]; LASP1 (IntAct) [PMID 28877994]; LDHA (IntAct) [PMID 28877994]; LDHB (IntAct) [PMID 28877994]; LDLRAP1 (IntAct/BioGRID) [PMID 20467437]; LGALS8 (IntAct) [PMID 28877994]; LIMA1 (IntAct) [PMID 28877994]; LIMCH1 (IntAct) [PMID 28877994]; LIMS1 (IntAct/BioGRID) [PMID 20467437]; LMNA (IntAct/BioGRID) [PMID 20467437, 28877994, 30419336, 32814053, 35831314]; LMNB1 (IntAct/BioGRID) [PMID 28877994, 35271311].
SNW1 interacts with LMO3 (IntAct) [PMID 32814053]; LMO7 (IntAct) [PMID 28877994]; LNX1 (BioGRID) [PMID 16002321]; LRP2 (BioGRID) [PMID 33961781]; LRPAP1 (IntAct) [PMID 28877994]; LRPPRC (IntAct) [PMID 28877994]; LRRC40 (IntAct/BioGRID) [PMID 20467437]; LRRC47 (IntAct/BioGRID) [PMID 20467437]; LRRC59 (IntAct) [PMID 28877994]; LRWD1 (IntAct/BioGRID) [PMID 20467437]; LSM11 (IntAct) [PMID 28877994]; LSM14A (IntAct) [PMID 28877994]; LSM2 (BioGRID) [PMID 29395067]; LSM4 (BioGRID) [PMID 29395067]; LUC7L (BioGRID) [PMID 20467437]; LUC7L2 (IntAct/BioGRID) [PMID 20467437, 26186194, 28514442]; LUC7L3 (BioGRID) [PMID 20467437]; LUZP1 (IntAct) [PMID 28877994]; LZTS2 (IntAct/BioGRID) [PMID 25416956]; MAD1L1 (IntAct/BioGRID) [PMID 20467437]; MAGEA1 (IntAct/BioGRID/HPRD) [PMID 15316101, 28459460]; MAGEA3 (BioGRID) [PMID 31267705]; MAGED2 (IntAct/BioGRID) [PMID 20467437]; MAGOH (IntAct/BioGRID) [PMID 23084401]; MAGOHB (IntAct/BioGRID) [PMID 28502770, 32296183].
SNW1 interacts with MALSU1 (IntAct) [PMID 28877994]; MAP2K2 (IntAct/BioGRID) [PMID 20467437]; MAP2K3 (IntAct/BioGRID) [PMID 20467437]; MAP2K7 (IntAct/BioGRID) [PMID 20467437]; MAP4 (IntAct) [PMID 28877994]; MAP4K2 (BioGRID) [PMID 32640226]; MAP7D2 (IntAct) [PMID 28877994]; MAPK1 (IntAct) [PMID 28877994]; MAPK14 (IntAct) [PMID 28877994]; MAPK6 (IntAct/BioGRID) [PMID 21900206]; MARCKS (IntAct) [PMID 28877994]; MARCKSL1 (IntAct) [PMID 28877994]; MAT2A (IntAct) [PMID 32814053]; MATR3 (IntAct/BioGRID/HPRD) [PMID 12840015, 20467437, 28877994, 35831314]; MAU2 (BioGRID) [PMID 31010829]; MBD3 (IntAct) [PMID 20467437]; MCM3 (IntAct) [PMID 28877994]; MCM5 (IntAct) [PMID 28877994]; MCM7 (IntAct) [PMID 23764002]; MCMBP (IntAct/BioGRID) [PMID 32296183]; MDH1 (IntAct) [PMID 28877994]; MDH2 (IntAct) [PMID 28877994]; MDN1 (IntAct/BioGRID) [PMID 20467437]; MDP1 (BioGRID) [PMID 28675297]; MED4 (IntAct) [PMID 20467437, 28877994].
SNW1 interacts with MEN1 (BioGRID) [PMID 19818711, 35850772]; METTL13 (IntAct/BioGRID) [PMID 20467437]; METTL3 (BioGRID) [PMID 20467437]; MFAP1 (IntAct/BioGRID) [PMID 22365833]; MFGE8 (IntAct) [PMID 28877994]; MICALL1 (IntAct) [PMID 28877994]; MISP (IntAct/BioGRID) [PMID 28877994, 32296183]; MKI67 (IntAct/BioGRID) [PMID 26949251]; MLH1 (IntAct/BioGRID) [PMID 20467437]; MLKL (IntAct/BioGRID) [PMID 20467437]; MOCOS (IntAct) [PMID 28877994]; MORF4L1 (IntAct) [PMID 20467437]; MORF4L2 (IntAct) [PMID 20467437]; MOV10 (IntAct) [PMID 28877994]; MPRIP (IntAct) [PMID 28877994]; MRE11 (IntAct/BioGRID) [PMID 20467437]; MSH2 (IntAct/BioGRID) [PMID 12840015, 20467437, 35831314]; MSH6 (IntAct/BioGRID) [PMID 20467437]; MSI2 (IntAct) [PMID 28877994]; MSL1 (BioGRID) [PMID 19650074]; MTA2 (IntAct) [PMID 20467437]; MTREX (BioGRID) [PMID 22939629]; MTTP (IntAct/BioGRID) [PMID 30021884]; MTUS1 (IntAct) [PMID 28877994]; MTUS2 (IntAct/BioGRID) [PMID 25416956, 28877994, 32296183].
SNW1 interacts with MUC5B (BioGRID) [PMID 33961781]; MVP (IntAct/BioGRID) [PMID 20467437, 28877994]; MYC (BioGRID) [PMID 19818711, 29467282, 30415952, 35013218, 36424410]; MYCN (BioGRID) [PMID 35013218]; MYH9 (IntAct/BioGRID) [PMID 20467437, 28877994]; MYL12B (IntAct) [PMID 28877994]; MYL6 (IntAct) [PMID 28877994]; MYO15B (IntAct/BioGRID) [PMID 20467437]; MYO18A (IntAct) [PMID 28877994]; MYO1B (IntAct) [PMID 28877994]; MYO1D (IntAct) [PMID 28877994]; MYO6 (IntAct) [PMID 28877994]; MYOD1 (BioGRID) [PMID 11371506]; MYOF (IntAct) [PMID 28877994]; NAA40 (BioGRID) [PMID 33916271]; NACA (IntAct) [PMID 28877994]; NACC1 (IntAct) [PMID 20467437]; NAGK (IntAct) [PMID 28877994]; NAP1L1 (IntAct) [PMID 28877994]; NAPA (IntAct) [PMID 28877994]; NAPG (IntAct) [PMID 28877994]; NBN (IntAct/BioGRID) [PMID 20467437]; NCAPD2 (IntAct/BioGRID) [PMID 20467437]; NCAPG (IntAct/BioGRID) [PMID 20467437]; NCAPH (IntAct/BioGRID) [PMID 20467437].
SNW1 interacts with NCBP1 (IntAct/BioGRID) [PMID 20467437, 28877994]; NCBP3 (IntAct) [PMID 32960270]; NCK2 (IntAct/BioGRID) [PMID 32296183]; NCL (IntAct) [PMID 20467437, 28877994]; NCOA1 (IntAct/BioGRID/HPRD) [PMID 11514567, 14985122]; NCOA2 (HPRD) [PMID 11514567]; NCOR1 (IntAct/BioGRID) [PMID 14985122, 20467437]; NCOR2 (IntAct/BioGRID/HPRD) [PMID 10644367, 10713164, 11509665, 14985122, 20467437]; NDC80 (IntAct/BioGRID) [PMID 20467437]; NDE1 (IntAct) [PMID 28877994]; NDUFS2 (IntAct) [PMID 28877994]; NECAP1 (IntAct) [PMID 28877994]; NEFL (IntAct) [PMID 32814053]; NELFB (IntAct) [PMID 20467437]; NELFCD (IntAct) [PMID 20467437]; NF2 (IntAct) [PMID 32814053]; NFIC (IntAct) [PMID 20467437]; NHERF2 (IntAct) [PMID 28877994]; NIBAN2 (IntAct/BioGRID) [PMID 20467437]; NIN (BioGRID) [PMID 34133714]; NIPBL (IntAct/BioGRID) [PMID 20467437]; NKAPD1 (IntAct/BioGRID) [PMID 28514442, 33961781]; NOLC1 (IntAct) [PMID 20467437]; NONO (IntAct/BioGRID) [PMID 20467437]; NOTCH1 (BIND/IntAct/BioGRID/HPRD) [PMID 10713164, 11404076, 15546612, 17573339].